Organism: Homo sapiens
Source: Enrichr library Jensen DISEASES
Set type: genes associated with a disease
Resource: http://diseases.jensenlab.org/

Genes (12):
- TRG-GCC2
- SCRT1 (scratch family transcriptional repressor 1)
- RAB11B (RAB11B, member RAS oncogene family)
- SLC14A2 (solute carrier family 14 member 2)
- RAB1A (RAB1A, member RAS oncogene family)
- TEX30 (testis expressed 30)
- MYRF (myelin regulatory factor)
- DKKL1 (dickkopf like acrosomal protein 1)
- CTNNA2 (catenin alpha 2)
- CTXN1 (cortexin 1)
- MIR147B (microRNA 147b)
- EIF4EBP3 (eukaryotic translation initiation factor 4E binding protein 3)

Set: Rectum cancer
